Curated Gene Ontology annotations of one organism
Evidence codes: EXP inferred from experiment; IDA direct assay; IMP mutant phenotype

collagen metabolic process (biological process, GO:0032963)
- colG (Collagenase ColG): involved in, IDA PMID:3002446
- colH (Collagenase ColH): involved in, IDA PMID:3002446

extracellular region (cellular component, GO:0005576)
- colG: located in, IDA PMID:9922257; located in, EXP PMID:18374061; located in, EXP PMID:22099748
- colH: located in, IDA PMID:7961400; located in, EXP PMID:22099748; located in, EXP PMID:18374061

calcium ion binding (molecular function, GO:0005509)
- colG: enables, IDA PMID:6087888
- colH: enables, IDA PMID:6087888

collagen binding (molecular function, GO:0005518)
- colG: enables, IDA PMID:11913772
- colH: enables, IDA PMID:9452493

endopeptidase activity (molecular function, GO:0004175)
- colG: enables, IDA PMID:3002446
- colH: enables, IDA PMID:3002446

metalloendopeptidase activity (molecular function, GO:0004222)
- colG: enables, EXP PMID:24125730; enables, EXP PMID:3002446; enables, IMP PMID:18937627
- colH: enables, EXP PMID:24125730; enables, EXP PMID:3002446; enables, IMP PMID:10217773

tripeptidase activity (molecular function, GO:0034701)
- colG: enables, IDA PMID:3002446
- colH: enables, IDA PMID:3002446

zinc ion binding (molecular function, GO:0008270)
- colG: enables, IDA PMID:6087888
- colH: enables, IDA PMID:6087888

Organism: Hathewaya histolytica
